Gene list: PMC3429585 F1
Species: Homo sapiens
Database: Enrichr library PFOCR Pathways 2023
Study: PMC3429585
Set type: genes read from a pathway figure of a published paper
Resource: https://pfocr.wikipathways.org/

Genes (9):
- CD80 (CD80 molecule)
- CD28 (CD28 molecule)
- CD4 (CD4 molecule)
- DKK1 (dickkopf Wnt signaling pathway inhibitor 1)
- CCR6 (C-C motif chemokine receptor 6)
- CCR5 (C-C motif chemokine receptor 5)
- CCR7 (C-C motif chemokine receptor 7)
- CD86 (CD86 molecule)
- CD40 (CD40 molecule)
